Gene set: Neuroblastoma cell line
Species: Homo sapiens
Database: Harmonizome dataset TISSUES Text-mining Tissue Protein Expression Evidence Scores 2025
Link: http://purl.obolibrary.org/obo/BTO_0000932
Set type: cell type or tissue
Association: protein-tissue associations from automated text-mining of biomedical literature
Measurement: association by text-mining

Genes (1000):
MYCN, APP, CASP3, AKT1, GAPDH, TP53, BCL2, NGF, BDNF, BACE1, SNCA, MYC, CYCS, TARDBP, BAX, CREB1, PIK3CG, MTOR, PIK3CB, PIK3CA, MAPT, CD177, SMIM44, GSK3B, ALK,
TH, ANXA5, PXDNL, SOD1, MAPK3, PSEN1, FBF1, PHOX2B, CASP9, NTRK1, JUN, PARP1, EWSR1, CASP8, CDK5, TNF, NTRK2, BCL2L1, IL1B, HSPA5, BECN1, IL6, GAP43, HMOX1, MDM2,
ACHE, PARK7, EGF, HSPA4, PRNP, CNTN6, FUS, CCND1, SRC, PINK1, INS, HDAC9, STAT3, CTNNB1, PRKN, EGFR, SDHC, HIF1A, SIRT1, PRKACB, RBFOX3, PRKACG, NFE2L2, LLGL1, APOE,
TRIM13, SQSTM1, GFAP, IFNG, PSENEN, HSP90AB1, H3-7, H3C13, H3-5, H3-4, PTEN, HSP90AA1, PIK3C3, SYP, RHOA, CDPF1, NGFR, CALM3, NES, BIRC5, NFKB1, KNG1, SYN1, SLC6A3, ATG5,
ATF6, NPY, CALML3, CALML6, CALML4, CALML5, SIGMAR1, MAP1LC3B, SDHB, EIF2AK3, CDC42, MAOB, PSEN2, FOS, HDAC1, SCN2A, IGF1, DNAH8, BCL2L11, OPRM1, XBP1, CDK4, CDK2, VDAC1, SOX2,
PTGS2, BCHE, TGFB1, HDAC6, MECP2, KEAP1, IGF1R, MCL1, MAOA, TUBB3, DDIT3, RET, ESR1, ENO2, PPARGC1A, HSPA8, RPS6KB1, ATXN3, LRRK2, MAP1B, E2F1, ADAM10, ERN1, MMP9, PPARG,
AURKA, FN1, LAMP1, ATM, CDK1, MAP2K1, NCAM1, NQO1, REST, NCSTN, IL2, IDE, GPX7, MAPK8, MFN2, GPX2, GPX8, SLCO6A1, GPX5, GPX3, DBH, GPX6, XIAP, CCL2, DRD2,
ASCL1, ERBB2, MMEL1, ATXN3L, FMR1, DNM1L, CNTN5, CTCF, ARRB2, TFRC, NFKBIA, ULK1, HDAC2, FOXO3, GRIN2B, ATG7, NEFL, EGR1, FASLG, AIF1, CANX, GATD3, RHD, CD8A, TERT,
TFEB, CDKN2A, POTEF, DICER1, APAF1, UBQLN2, CCNL2, EZH2, CASP7, LMO1, CHEK1, CD4, FYN, PMAIP1, BRD4, EIF2S1, GSK3A, CCNB1, CNTF, L1CAM, GSR, ATRX, TLR4, DNTT, DAND5,
IL10, HPRT1, RAB5A, CTRL, MMUT, DNMT1, ITPR1, TOMM20, TRPV1, ARRB1, TBP, MYCL, PIEZO1, CFL2, EIF2AK2, PROM1, INSR, APH1A, HNRNPA1, EP300, NGB, MAP3K5, MMP2, SLC18A2, LGALS4,
CAV1, NEFH, TNFRSF10B, CCNA2, NEUROD1, CD44, CTSD, VCP, TCHP, SLC6A2, MAPK1, HRAS, IFNB1, AGO2, NTRK3, CTSB, PIEZO2, YWHAQ, PHOX2A, CDK6, LIN28B, ALKAL2, METAP1, FOXO1, POU5F1,
NTF3, HSPB1, CALR, SCN9A, GLB1, DIABLO, NF1, PTBP1, RARA, ITPR3, SNAP25, CAMK2A, FIS1, NEFM, NRAS, ELAVL4, PAX6, ATP13A2, DCX, PLK1, KDM1A, HNRNPC, CASP1, MFN1, HDAC8,
GRIA1, RARB, DPYSL2, DNAJB1, NANOS1, NR4A2, AGXT, NTS, NOTCH1, CXCR4, HSP90B1, STAT1, PCNA, IGF2, ABCB1, EPAS1, CLU, COX4I1, HAND2, ATG12, VPS35, HSPA9, DROSHA, STUB1, BRAF,
GNAQ, GRIN2A, GNAO1, ATF4, CDKN1B, KAT2B, CDH2, JAK2, HSPB2, CSF2, SHH, OPTN, RABIF, CAMK4, ATXN2, HSPB3, CCNA1, HNRNPDL, CD63, TMEM97, NANOG, TFAM, ERVW-1, BNIP3, SV2A,
CACNA1B, ESR2, NPM1, HNRNPK, IFNA1, CPAMD8, AURKB, LMNB1, CASP2, SYN2, RELN, LIMK1, YY1, UCHL1, ATF3, FGF13, VAPB, S100B, VCL, CXCL8, POMC, PTGER1, NEUROG2, IRS1, SIRT2,
ATXN1, RELA, GPX4, IL1A, ABL1, EEA1, SORL1, DHCR7, KCNA3, APBB1, SYN3, PTPRC, IL4, PTK2, CREBBP, SOD2, HDAC3, BRCA1, TNFRSF10A, CDK7, PRKCA, ROCK1, ANXA8L1, RPS6KA1, FGF8,
RARS1, GPC2, SLC25A21, FXR1, CASP6, FGF20, TSG101, RAPGEF3, HTR3A, B2M, KAT2A, FGF4, H2AX, ICAM1, CACNA1C, CD9, STMN2, SST, FADD, RAB11A, CHEK2, SCN1A, G3BP1, COMMD3-BMI1, SLC18A3,
TREM2, CD81, MAP1S, MAPK14, PGK1, SLC2A1, PTBP2, SHC1, MARCKS, PRG2, FLOT1, CACNA1H, NTF4, PNOC, HMGCR, GCLC, RCOR1, ABCG2, ENTHD1, MAPRE3, CAMK2G, EML4, KLRK1, RRM2, SCN8A,
TAC1, FGF9, DNMT3B, KDR, TRPM7, DYRK1A, SDHA, TNFRSF1A, FGF17, FGF5, APLP2, IL15, BCL2L2, ELAVL1, HNRNPA2B1, PTPN11, FGF16, LOX, KLF4, FGF22, DAPK1, FGF3, LAMP2, CTSS, SORT1,
PKM, FGF6, STIM1, SCN3A, FGF7, GJA1, DFFA, CD274, CACNA1G, ADCYAP1, TNFSF10, CRABP2, GTPBP4, SERPINA5, FGF18, FGF10, SLC1A2, CFLAR, VAMP2, CDKN3, TBK1, DNMT3A, MAP1LC3A, HDAC10, ABCA1,
CCL5, PRKDC, GRB2, SIRT3, FXR2, CXCL12, SEMA3A, MC3R, DISC1, PPP2CA, IRF3, ADAM17, SOX10, IAPP, GABARAPL1, NR3C1, NRF1, GBA1, SLTM, EIF4E, CEND1, GFRA1, CDK9, TLR3, BIRC2,
BBC3, ITIH4, GRN, PLAUR, ADRB2, RIPK1, KIT, ITGAM, IL18, ISL1, FBXW7, CNRIP1, ABHD6, LEP, GATA3, H1-0, RNASE3, SLC6A4, PLEK, XPO1, PANX1, CUL3, PPIF, CYBB, E2F3,
CASZ1, SYT1, RRM1, TET1, RAPGEF4, COMT, DRD1, PDYN, CASP4, EIF4EBP1, PLEK2, UBE3A, MBNL1, NTN1, SOX11, SNAI1, CTRB1, TBL1X, GOLPH3, SCN5A, FRMD7, ADCY10, GABARAPL2, ST8SIA4, GRIA2,
FOXM1, CD276, ERBB4, RGS4, KCNH2, DDC, RIGI, PDGFRB, MYH14, SDHAF2, CTRB2, CXCL10, ALS2, FXN, SNAI2, H2BC21, GADD45A, HOMER1, DHCR24, TRPA1, SUMO1, TENM4, ID2, HTRA2, GLI1,
PHF1, LMNA, CHMP2B, CD34, KIF1B, H4C7, DDX1, THY1, PTPN1, H2AC20, H2AC19, AKT2, GCLM, ROCK2, SRRM4, TK2, FGFR1, TIA1, CA9, CHGB, RBFOX1, NFE2, PENK, EPHB2, PLK2,
GOLGA2, NRCAM, CD226, PAX3, ATG13, HMGB1, MANF, SCN10A, PLCB1, NEDD4, CAMKK2, NRG1, LDHA, CRBN, SRSF1, ATG3, HNRNPH1, NRXN1, PPARA, WNT3A, SMARCA4, IKBKB, NAV1, ITGB1, EDN1,
AXL, KCNC1, MAPK11, WEE1, GRK2, ERBB3, MGLL, HTR6, DNM1, HDAC4, AKT3, JAG2, OGA, NRTN, CD19, MAPK12, FCGR3B, PLP1, MATR3, BIRC3, MYBL2, TBX2, GATA2, RMDN3, RPS6KA3,
CHGA, NPY2R, MT1E, SCARB2, NPAS4, NBR1, CACNA1A, AGER, PFN1, DFFB, KAT5, PECAM1, OLIG2, TLR2, SMN1, CAPN2, BANF1, CRH, TSC2, MDM4, KCNB1, SMPD3, DAGLA, REL, GJB1,
MAPK9, PTK2B, AXIN1, ENO1, PXDN, RASSF1, PABPC1, YBX1, ATG10, KIF5C, FOXP2, NPY1R, CYP46A1, ATG14, TRPC1, MAPK7, PSMD5, CD86, RYR1, ERV3-1, EHMT2, BIN1, CHD6, PDIA3, APLP1,
SPHK1, SIN3A, WNT5A, CASP10, CD247, CAV2, ABCC1, NINL, PPIB, SMN2, PPME1, SNCAIP, POU3F2, TBR1, ZUP1, LOC124905743, SLC17A7, DGCR8, MAPK13, NR0B1, CDH17, EEF2, ERVFRD-1, FURIN, BARD1,
C1D, RPTOR, PPP1R3A, MYD88, YWHAZ, CD28, HTR1A, CDK5R1, CSK, TJP1, PTN, RPS6KB2, XDH, RB1CC1, RIC3, TRPM8, SCARB1, PPIG, ELAVL2, UBE4B, TMC6, HOOK2, ACE, SCN11A, TNRC6A,
TRAF6, DCTN1, GLYATL3, PDGFRA, VCAM1, SREBF2, TNFRSF9, FOSL1, EEF1A1, ACO1, SMAD2, DHFR, LMNB2, CEBPB, PLAT, RAMP1, HCRT, LRTOMT, BRD2, ST8SIA1, NKX2-2, LIF, TIAM1, USP7, RB1,
ECE1, ATG16L1, GCG, ETS1, TNFSF9, YAP1, NECTIN2, XPO5, RIC8B, FLT1, LSM2, PVR, MCU, MAG, CD80, MDK, TWIST1, RYR2, GUSB, CCR5, AHR, CUX1, NTSR1, RHEB, RTN4,
GDAP1, HSPA1B, HRK, LOC102724560, SMAD3, GRM5, GAD1, PRMT1, PPM1D, RPS6, SYNJ1, TXNRD1, DAGLB, HNRNPU, HYPK, KIF5B, ADORA2A, STK11, LCMT1, GPR55, EOMES, CAMK2B, MGMT, ARF6, XRCC6,
ZNF436, LMTK1, PITX3, PTGES, ARHGDIA, ZNF629, VTN, SHC3, LTF, ZNF763, ZNF44, ZNF501, RARG, PPARD, SLC11A2, VIM, IL3, LIN28A, PLCG1, SLC2A3, TIMP1, TOMM40, TXNIP, PPP1R1B, CAPN1,
MAVS, AGTR1, VGF, RIPK3, JAK1, LGALS3, NANOS3, ZNF569, SRSF2, UBQLN1, RAP1GAP, MIA3, DBN1, RTL10, IGF2R, KCNA2, RBM8A, FTH1, ST8SIA2, DLK1, NECTIN1, WASL, MBNL2, STMN1, E2F2,
PCBP1, MSMB, PCSK1, SFTPA2, TMBIM4, DAXX, IRF1, EZR, NLGN1, IFIH1, CCNE2, KLF15, CADM1, ATXN7, NANOS2, CDC25C, IFNAR1, AIMP2, PRRX1, MLKL, GRM1, SSTR2, PHC3, NEU3, RAB3A,
SFPQ, STAT5A, FBL, TYR, NRP1, GABARAP, IDH1, GZMB, DNAJB2, EIF4G1, ACO2, NOX4, UBE2I, FLT3, CRABP1, SREBF1, TLR7, VPS4A, SOCS3, PICALM, HDAC11, CTCFL, GLRX, JUND, GJA5,
LRP8, GRPR, IRS2, CCND2, NME1, KCNQ2, SLC7A11, HNRNPL, STAT5B, GNA12, CDKN1C, SLC2A4, EEF1AKMT4-ECE2, CPE, CCND3, IGFBP3, IL17F, DENR, KHDRBS1, SLC1A5, NEUROG1, CIB1, TOP2A, SHANK2, CTLA4,
COX4I2, MEIS2, NR4A1, SOX9, MAX, POLR2A, DKK1, GLUL, FLNA, ZNF395, SLC1A3, BMAL1, TP53BP1, P2RY2, SCN4A, HTR2A, NONO, CD300C, DKK3, SLC3A2, CELF1, CD248, ZFYVE27, RPS6KA2, CHUK
